# nutrient uptake: absent (pyruvate)

Organism: Saccharomyces cerevisiae S288C
Source: Saccharomyces Genome Database phenotype annotations

Genes whose perturbation gives this phenotype (1):
- JEN1 (monocarboxylate/H+ symporter): null, classical genetics PMID:10879467

Parent terms: is a nutrient uptake: absent
